Triphalangeal Thumb
Homo sapiens, Rat Genome Database disease ontology annotations

Identifier: DOID:9001425
Parent terms: is a Congenital Hand Deformities
Evidence codes: IAGP association of genotype and phenotype

Genes annotated directly (5):
- CHD7 (chromodomain helicase DNA binding protein 7): IAGP from ClinVar PMID:25741868
- FANCE (FA complementation group E): IAGP from ClinVar PMID:25741868
- LMBR1 (limb development membrane protein 1): IAGP from ClinVar PMID:11090342; IAGP from ClinVar PMID:18463159
- SALL1 (spalt like transcription factor 1): IAGP from ClinVar PMID:10533063
- TBC1D24 (TBC1 domain family member 24): IAGP from ClinVar PMID:23526554; IAGP from ClinVar PMID:24291220
